SIN3A 21632747 ChIP-Seq MESCs Mouse
Mus musculus, Enrichr library ChEA 2022

Study: PMID:21632747
Set type: target genes near binding peaks of a transcription factor in ChIP experiments
Resource: https://maayanlab.cloud/chea3/

Genes (923):
Myo9b, Arf5, Prkaca, Steap2, Mfsd11, Txnrd2, Gpr107, Dusp18, Ndufv3, Tspan4, Ccdc18, Trim23, Kat2b, Pla2g2c, Tmem38a, Sema5b, Rps16, Sod2, Gab1, Cpeb4, Fadd, Golga7b, Rpl17, Abcb10, Med26,
Orc6, Hsd11b2, Bad, Myo18b, Il5, Insig1, Vcpip1, Ankhd1, Vpreb3, Ift122, Ep400, Ccdc91, Spice1, Fbxo2, Ccdc34, Scrt1, Pole3, Sult4a1, Glra1, Kif22, Parp4, Letm2, Celf4, Zbtb7a, Atad2,
Ndufaf3, Snap25, Clip1, Icam5, Dffa, Fip1l1, Polr2b, Hesx1, Tyro3, Ralgapb, Polr2f, Zfand2a, Fbxl18, Nrp2, Kif2c, Rps27, Arhgef37, Dynlrb2, Mllt11, Cry1, Aktip, Rab5a, Vstm2l, Ddit3, Tmem216,
Rbl2, Fam171a2, Myo9a, Srm, Prkdc, Foxh1, Phb2, Npat, Pex16, S1pr5, Itm2b, Phkb, Elovl6, Ppp1r7, Acaca, Scg3, Tmem192, Use1, Hoxc13, Smarcal1, Stat1, Gal3st3, Etfb, Bcdin3d, Rnmt,
Enah, Nans, Tspyl1, Slain2, Rfx1, Cbfb, Klhl2, Ppp1r16a, Rhpn2, Mrpl52, Ak8, Ccdc63, Def6, Sox18, Arhgef1, Pkn1, Rrm2, Patl1, Hps6, Alms1, Slc29a4, Ncapd2, Ptpn11, Cops3, Idh2,
Klf2, Lsm10, Stk16, Usf1, Palld, Ift88, Drc5, Pigk, Herc1, Nav1, Psmb2, Cast, Armc7, Rad51, Man2b2, Eml2, Phkg1, Timm22, Hgs, Reep6, Nol11, Zfp90, Sigmar1, Exosc7, Phf20,
Luc7l, Ephb4, Mmp24, Nova2, Ptgis, Cyb5b, Lrrc25, Bcl2l13, Derl2, Parp3, Nadk, Mcm5, Ndufv2, Stmn1, Atp6v1b2, Manba, Tfip11, Abhd8, Tmem43, Rph3a, Mc3r, Agpat5, Maff, C2cd2l, Golgb1,
Nif3l1, Mnd1, Ankle1, Abcc10, Myadml2, Arid5b, Eif3b, Fcho1, Tubb3, Csrp2, Srebf1, Tanc1, Cog4, Aplf, Bhlhe23, Ncam1, Pms2, Tex261, Pdgfc, Rab34, Ogg1, Igsf21, Rtn2, Mpz, Morn1,
Galk1, Nagk, Lgals3, Gpr158, Ankzf1, Sdf4, Nars2, Ube3c, Rabep2, Aldoa, Zbtb7c, Fkbpl, Iqsec3, Dbh, Mrpl12, Ruvbl1, Lipt2, Rnf14, Mblac2, Glrx, Chga, Lss, Irx5, Rrs1, Ints4,
Adck2, Cyld, Isyna1, Rrm1, Rnf150, Nfe2l1, Rest, Qtrt1, Zc3h12a, Psmc6, Tmem203, Abcc4, Mau2, Bbs2, Snap29, Casp9, Slc35e1, Rab3gap1, Ap4s1, Uspl1, Xpo5, Trmt112, Hes3, Pcyt1a, Rbm17,
Dhx40, Ptch1, Poc1a, Rnf157, Sypl2, Lrp4, Pdp1, Ss18l1, Tusc2, Nr4a3, Ogfod2, Ndst1, Higd1a, Imp4, Gabarap, Impact, Ctu2, Dand5, Fosl1, Med1, Acer2, Rcor3, Slc25a16, Hsf1, Lin28a,
Pacsin1, Aste1, Ptdss2, Tmem51, Jph4, Stard10, Usp22, Cadps, Pgam2, Hexb, Slc16a3, Mtg1, Trim14, Nkx3-2, Tas1r3, Tom1, Scai, Aplp1, Aacs, Ahrr, Gins3, Stat5a, Sipa1l3, Akt1s1, Fes,
Tut1, Coq5, Sec61a1, Ahi1, Tcp11, Tbc1d22a, Spry2, Mrpl45, Mad1l1, Bbc3, Uso1, B3gnt2, Cdk11b, Klhl26, Fzd5, Ydjc, Ssh3, Cbx3, Itsn2, Ahnak, Ubn2, Ube2q1, Fbrs, Ssh2, Ntsr2,
Lag3, Sap130, Mga, Arid1a, Copb2, Npdc1, Nr1d1, Jtb, Zmynd10, Fbrsl1, Gipc1, Rims2, Pigg, Josd2, Srrm4, Dclre1b, Ppp1r13l, Pgam1, Sp7, Prr3, Anapc2, Coro1c, Amdhd2, Cfi, Capzb,
Ppp2r3c, Cabp1, Sec62, Klf1, Notch2, Atp6v1h, Trim33, Clpp, Ift52, Nob1, Otud3, Klc2, Pgm2l1, Ehd1, Ppa1, Txndc17, Gtf2h1, Cmtm4, Dlgap3, Got2, Cfap184, Lyst, Rhbdl3, Mars2, Yipf3,
Slc31a1, Cgrrf1, Ccpg1, Slc10a7, Smyd5, Baz1b, Etnk1, Hadhb, Csnk2a2, Pcdhb1, Acap3, Alg3, Tmem115, Vps52, Mks1, Pafah1b3, Slc5a5, Usp38, Crip2, Gins2, Ttc22, Lactb, Eid2, Olfml2a, Sap30,
Gtf2e1, Tex264, Nagpa, Ppp1r15b, Fkbp8, Smad7, Hagh, Mark3, Nptx1, Orc1, Dync2li1, Icam1, Unc5a, S100a1, Nek2, Srd5a1, Wdr18, Unc50, Otud4, Gtf2e2, Csnk1a1, Lrrc61, Vkorc1, Pura, Fbxw9,
Ints7, Hspa8, Mdk, Zbtb40, Zbtb22, Wwp2, Bst2, Exd1, Unc13b, Lrrc59, Csrp1, Chd9, Ell, Pard6a, Cyp2s1, Dhdds, Pclo, Cnst, Cog2, Fn1, Mast3, Arpc2, Ubl5, Rpgrip1, Stmn3,
Chaf1b, Ddit4, Hmgcl, Elf3, Arrdc1, Disp2, Nrxn2, Pgpep1, Arc, Nme1, Hspbap1, Ccin, Bhlha9, Lrba, Synj1, Tmem126b, Rpl11, Peli3, Rab8a, Fars2, Ttc29, Lenep, Jund, Ucn, Ehmt1,
Gak, Sass6, Spmip8, Pfn2, Pibf1, Plxnb2, Mapk8ip1, Pdia3, Usp2, Ier2, S100b, Bcl2l12, Cspp1, Mnat1, Ulk3, Nr4a1, Best2, Spred3, Trmt1, Pak1ip1, Cdc42se1, Col8a1, Lhx2, Cacna1a, Yif1a,
Gclc, Timm10, Ttll9, Lsm1, Vangl1, Nxnl1, Pik3ap1, Mycn, Tmcc1, Tex14, Vgf, Slc43a2, G3bp2, Cbx8, Utrn, Otub1, Anapc10, Rpusd4, Prdx2, Dvl2, Cops6, Gchfr, Ippk, Fuz, Glt8d1,
Itpr1, Rfc3, Notch3, Ddx55, Sos2, Npepl1, Rell2, Sdf2l1, Tnfrsf19, Fbl, Scn3b, Eif4a3, Ube2n, Lman1l, Kcnn1, Hltf, Mtf1, Coq9, Usp4, Ddx27, Hmox1, Gcc2, Cdca5, Med11, Armc3,
Wiz, Eno4, Tsnaxip1, Cggbp1, Fbxl16, Dock4, Il1a, Nppb, Ralbp1, Hebp2, Mapre2, Pik3r2, Nfu1, Afmid, Ccl17, Pmm2, Nek4, Gpatch4, Poc5, Chmp4b, Sacs, Prdx1, Wdfy3, Ap2m1, Ltbp2,
Dpp9, Nek1, Fam98a, Cfap263, Sncb, Lats2, Map2k5, Ramp2, Syt7, Pgls, Ski, Slc17a9, Lrriq1, Ttk, Ppm1d, Mdc1, Vps33a, Rnf112, Unc13a, Calu, Lonp2, Iglon5, Lpcat4, Eef1a2, Asb1,
Coxfa4l2, Dolpp1, Get4, Pik3ip1, Ccm2, Hook2, Tmem107, Rab3a, Cep70, Igsf9, Rabac1, Tpp1, Pkd1l2, Rps6ka1, Ptprn2, Hapln4, Rab40b, Mecr, Rpl27a, Slc38a7, Rpusd1, Afg2a, Tmem208, Npm3, Metap1d,
Vamp3, Ankfy1, Taf1b, Numa1, Thoc1, Gstt2, Ctsl, Cnot10, Mynn, Rhoa, Scaf11, Pim1, Cdk12, Dock3, Rundc3a, Slc22a12, Pdgfb, Slc61a1, Kif3a, Map4k4, Tmem145, Ushbp1, Arhgef7, Nup188, B9d1,
Tbc1d12, Smad2, Usp30, Usp20, Taf5, Coq6, Kidins220, Tbc1d13, Sgta, Acadvl, Pds5b, Sez6l2, Mkln1, Atp4a, Slc38a1, Dennd4b, Eef2, Kpnb1, Bspry, Xpnpep1, Pofut2, Srp19, Gcsh, Gga2, Ccdc17,
Gdpd1, Rplp0, Smu1, Rpusd2, Filip1, Vrk3, Tln2, Gpbp1l1, Spire2, Lrp1, Ndufa11, Ttc3, Sema4b, Atl1, Pi4k2a, Zdhhc22, Ina, Dlgap4, Hsbp1, Ywhaz, Habp4, Ndufs5, Neurod4, Nos3, Frrs1,
Ssbp4, Rpl18, Camta1, Klc4, Phyhipl, Ttc39b, Celsr3, Cox8c, Ptrh1, Dnaja2, Insm2, Cript, Mmaa, Ttc21a, Junb, Folr2, Imp3, Nudt13, Msto1, Rin1, Mkrn1, Gjb5, Sema3f, Mrps2, Gpn2,
Rspry1, Eef2k, Spsb4, Kctd5, Wdr48, Cirbp, Rnf111, Ppcs, Wrap53, B3gnt7, Cct4, Agrp, Slc45a3, Taf8, Prkab2, Prrc2b, Gpr137c, Mri1, Lrtm2, Rbm25, Fam161a, Foxred2, Hydin, Vps18, Mogat1,
Rbfox3, Ap3m2, Kif9, Txnip, Ranbp10, Trmt61a, Spata6, Acox1, Procr, Glo1, Ppp2r2b, Osbpl7, Elmo2, Phf13, Gdf15, Golga5, Trim27, Gabarapl2, Ddx39b, Spsb3, Tirap, Abhd6, Zmynd12, Nop14, Tradd,
Jakmip1, Pwp2, Mrps5, Egln2, Pex19, Lztfl1, Fosb, Ap4e1, Heatr3, Tmem169, Neurod1, Trpm3, Asnsd1, Homer3, Bax, Kcnip1, Tubb6, Cdh1, Nynrin, Ccne1, Gnpnat1, Zzef1, G2e3, Saxo6, Naa40,
Slc37a1, Armc6, Rragd, Nop2, Insl3, Hnrnpf, Gad2, Cacng3, Lsr, Ptp4a2, Spred2, Ppy, Begain, Mipep, Nup93, Depdc1b, Kcnc3, Rtel1, Ly75, Arhgap42, Nudt2, Sec14l1, Rps25, Ptges2, Nr1h3,
Hcrt, Taf12, Inhbe, Gapdh, Fem1a, Dnajb9, Ctnnbl1, Ostm1, Slc9a5, Chgb, Triap1, Fam110a, Psmb10, Adm, Hddc2, Xkr7, Snrpg, Sltm, Arl2, Tfam, Rpp40, Garnl3, Elp2, Mnt, Rhcg,
Gale, Atp2b2, Snx30, Ammecr1l, Osbp, Zc3h8, Arhgef10l, Pdcd11, Chrac1, Wnt10b, Ccng2, Klhl7, Dhx8, Dot1l, Gal3st1, Ccno, Smg6, Clns1a, Pmaip1, Cox7a1, Helz, Gtf2h3, Fhl3, Angptl4, Mfng,
Mrpl55, Kcns2, Sap30bp, Klf16, Ano8, Kctd9, Ndufv1, Odf2, Gtpbp3, Ier3, E2f8, Ankrd35, Sugp1, Ldhb, Btbd19, Tmem121, Rrn3, Hcn2, Csnk2a1, Jak3, Ctdp1, Nr2f6, Qrich1, Nlrc5, Vps4b,
Gbf1, Izumo4, Cndp2, Adat2, Tbc1d19, Snip1, Rtn4rl1, Senp2, Thap11, Soat2, E2f2, Tgif1, Cmtm3, Gtf3c2, Pkp4, Ttf1, Ctxn2, Ebna1bp2, Ctdsp1, Arpc1b, Acss1, Fam43a, Pptc7
